oxidoreductase activity, acting on metal ions, NAD or NADP as acceptor (GO:0016723)
Homo sapiens, miEAA, GO Annotations indirect mature

microRNAs (34):
- hsa-miR-16-5p
- hsa-miR-3978
- hsa-miR-4665-5p
- hsa-miR-296-3p
- hsa-miR-6851-5p
- hsa-miR-1275
- hsa-let-7b-5p
- hsa-miR-1299
- hsa-miR-1237-5p
- hsa-miR-6822-3p
- hsa-miR-24-3p
- hsa-miR-4488
- hsa-miR-3689d
- hsa-miR-6848-5p
- hsa-miR-760
- hsa-miR-7109-5p
- hsa-miR-3173-3p
- hsa-miR-19b-3p
- hsa-miR-875-3p
- hsa-miR-6891-5p
- hsa-miR-6846-5p
- hsa-miR-6803-5p
- hsa-miR-4437
- hsa-miR-5197-5p
- hsa-miR-98-5p
- hsa-miR-7854-3p
- hsa-miR-92a-3p
- hsa-miR-4283
- hsa-miR-6751-5p
- hsa-miR-6128
- hsa-miR-4697-5p
- hsa-miR-518c-5p
- hsa-miR-92a-1-5p
- hsa-miR-8057
